# JUN (Jun proto-oncogene, AP-1 transcription factor subunit) (part 4 of 5)

Organism: Homo sapiens
Source: TFLink, small- and large-scale evidence

Targets, continued:
PGAP2, PGAP3, PGAP4, PGAP6, PGBD1, PGBD2, PGBD3, PGBD4, PGBD5, PGC, PGCKA1, PGD, PGF, PGGHG, PGGT1B, PGK1, PGLS, PGLYRP1, PGLYRP2, PGLYRP4, PGM1, PGM2, PGM2L1, PGM3, PGM5,
PGP, PGPEP1, PGR, PGRMC1, PGRMC2, PGS1, PHACTR1, PHACTR2, PHACTR3, PHACTR4, PHAF1, PHAX, PHB1, PHB2, PHC1, PHC2, PHC3, PHETA1, PHF1, PHF10, PHF11, PHF12, PHF13, PHF14, PHF19,
PHF2, PHF20, PHF20L1, PHF21A, PHF21B, PHF23, PHF24, PHF3, PHF5A, PHF6, PHF7, PHF8, PHGDH, PHIP, PHKA1, PHKA2, PHKB, PHKG1, PHKG2, PHLDA1, PHLDA2, PHLDA3, PHLDB1, PHLDB2, PHLDB3,
PHLPP1, PHLPP2, PHOSPHO1, PHOSPHO2, PHOX2A, PHOX2B, PHPT1, PHRF1, PHTF1, PHTF2, PHYH, PHYHD1, PHYHIP, PHYHIPL, PHYKPL, PI16, PI3, PI4K2A, PI4K2B, PI4KA, PI4KB, PIANP, PIAS1, PIAS2, PIAS3,
PIAS4, PIBF1, PICALM, PICK1, PID1, PIDD1, PIERCE1, PIERCE2, PIEZO1, PIEZO2, PIF1, PIGA, PIGB, PIGBOS1, PIGC, PIGF, PIGG, PIGH, PIGK, PIGL, PIGM, PIGN, PIGO, PIGP, PIGQ,
PIGR, PIGS, PIGT, PIGU, PIGV, PIGW, PIGX, PIGY, PIGZ, PIH1D1, PIH1D2, PIK3AP1, PIK3C2A, PIK3C2B, PIK3C2G, PIK3C3, PIK3CA, PIK3CB, PIK3CD, PIK3CG, PIK3IP1, PIK3R1, PIK3R2, PIK3R3, PIK3R4,
PIK3R5, PIKFYVE, PILRA, PILRB, PIM1, PIM2, PIM3, PIMREG, PIN1, PIN4, PINK1, PINLYP, PINX1, PIP4K2A, PIP4K2B, PIP4K2C, PIP4P1, PIP4P2, PIP5K1A, PIP5K1B, PIP5K1C, PIP5KL1, PIPOX, PIR, PISD,
PITHD1, PITPNA, PITPNB, PITPNC1, PITPNM1, PITPNM2, PITPNM3, PITRM1, PITX1, PITX2, PITX3, PIWIL1, PIWIL2, PIWIL4, PJA1, PJA2, PJVK, PKD1, PKD1L1, PKD1L2, PKD2, PKD2L2, PKDCC, PKHD1, PKHD1L1,
PKIA, PKIB, PKIG, PKLR, PKM, PKMYT1, PKN1, PKN2, PKN3, PKNOX1, PKNOX2, PKP1, PKP2, PKP3, PKP4, PLA1A, PLA2G12A, PLA2G12B, PLA2G15, PLA2G1B, PLA2G2A, PLA2G2E, PLA2G4A, PLA2G4B, PLA2G4C,
PLA2G4D, PLA2G4E, PLA2G4F, PLA2G6, PLA2R1, PLAA, PLAAT1, PLAAT3, PLAAT4, PLAAT5, PLAC1, PLAC8, PLAC9, PLAG1, PLAGL1, PLAGL2, PLAT, PLAU, PLAUR, PLB1, PLBD1, PLBD2, PLCB1, PLCB2, PLCB3,
PLCB4, PLCD1, PLCD3, PLCD4, PLCE1, PLCG1, PLCG2, PLCH1, PLCL1, PLCL2, PLCXD1, PLCXD2, PLCZ1, PLD1, PLD2, PLD3, PLD4, PLD5, PLD6, PLEC, PLEK, PLEK2, PLEKHA1, PLEKHA2, PLEKHA3,
PLEKHA4, PLEKHA5, PLEKHA6, PLEKHA7, PLEKHA8, PLEKHB1, PLEKHB2, PLEKHD1, PLEKHF1, PLEKHF2, PLEKHG1, PLEKHG2, PLEKHG3, PLEKHG4, PLEKHG4B, PLEKHG5, PLEKHG6, PLEKHG7, PLEKHH1, PLEKHH2, PLEKHH3, PLEKHJ1, PLEKHM1, PLEKHM2, PLEKHM3,
PLEKHN1, PLEKHO1, PLEKHO2, PLET1, PLG, PLGRKT, PLIN1, PLIN2, PLIN3, PLIN5, PLK1, PLK2, PLK3, PLK4, PLLP, PLOD1, PLOD2, PLOD3, PLP1, PLP2, PLPBP, PLPP1, PLPP2, PLPP3, PLPP4,
PLPP5, PLPP6, PLPP7, PLPPR1, PLPPR2, PLPPR3, PLPPR4, PLPPR5, PLRG1, PLS1, PLS3, PLSCR1, PLSCR2, PLSCR3, PLSCR4, PLTP, PLVAP, PLXDC1, PLXDC2, PLXNA1, PLXNA2, PLXNA3, PLXNA4, PLXNB1, PLXNB2,
PLXNB3, PLXNC1, PLXND1, PM20D1, PM20D2, PMAIP1, PMCH, PMEL, PMEPA1, PMF1, PMFBP1, PML, PMM1, PMM2, PMP22, PMPCA, PMPCB, PMS1, PMS2, PMVK, PNCK, PNISR, PNKD, PNKP, PNLDC1,
PNLIPRP1, PNLIPRP3, PNMA1, PNMA2, PNMA3, PNMA6E, PNMA8A, PNMA8C, PNMT, PNN, PNO1, PNOC, PNP, PNPLA1, PNPLA2, PNPLA3, PNPLA4, PNPLA5, PNPLA6, PNPLA7, PNPLA8, PNPO, PNPT1, PNRC1, PNRC2,
POC1A, POC1B, POC1B-GALNT4, POC5, PODNL1, PODXL, PODXL2, POF1B, POFUT1, POFUT2, POFUT3, POFUT4, POGK, POGLUT1, POGLUT2, POGLUT3, POGZ, POLA1, POLA2, POLB, POLD1, POLD2, POLD3, POLD4, POLDIP2,
POLDIP3, POLE, POLE2, POLE3, POLE4, POLG, POLG2, POLH, POLI, POLK, POLL, POLM, POLN, POLQ, POLR1A, POLR1B, POLR1C, POLR1D, POLR1E, POLR1F, POLR1G, POLR1H, POLR2A, POLR2B, POLR2C,
POLR2D, POLR2E, POLR2F, POLR2G, POLR2H, POLR2I, POLR2J, POLR2J2, POLR2J3, POLR2K, POLR2L, POLR2M, POLR3A, POLR3B, POLR3C, POLR3D, POLR3E, POLR3F, POLR3G, POLR3GL, POLR3H, POLR3K, POLRMT, POM121, POM121C,
POM121L2, POMC, POMGNT1, POMGNT2, POMK, POMP, POMT1, POMT2, POMZP3, PON1, PON2, PON3, POP1, POP4, POP5, POP7, POPDC1, POPDC2, POPDC3, POR, PORCN, POT1, POU1F1, POU2AF1, POU2AF3,
POU2F1, POU2F2, POU2F3, POU3F1, POU3F2, POU4F1, POU4F3, POU5F1, POU6F1, POU6F2, PPA1, PPA2, PPAN, PPARA, PPARD, PPARG, PPARGC1A, PPARGC1B, PPAT, PPCDC, PPCS, PPDPF, PPDPFL, PPEF1, PPEF2,
PPFIA1, PPFIA2, PPFIA3, PPFIA4, PPFIBP1, PPFIBP2, PPHLN1, PPIA, PPIB, PPIC, PPID, PPIE, PPIF, PPIG, PPIH, PPIL1, PPIL2, PPIL3, PPIL4, PPIL6, PPIP5K2, PPL, PPM1A, PPM1B, PPM1D,
PPM1E, PPM1F, PPM1G, PPM1H, PPM1J, PPM1K, PPM1L, PPM1M, PPM1N, PPME1, PPOX, PPP1CA, PPP1CB, PPP1CC, PPP1R10, PPP1R11, PPP1R12A, PPP1R12B, PPP1R12C, PPP1R13B, PPP1R13L, PPP1R14A, PPP1R14B, PPP1R14C, PPP1R15A,
PPP1R15B, PPP1R16A, PPP1R16B, PPP1R18, PPP1R1B, PPP1R1C, PPP1R2, PPP1R21, PPP1R26, PPP1R27, PPP1R35, PPP1R36, PPP1R37, PPP1R3B, PPP1R3C, PPP1R3D, PPP1R3E, PPP1R3F, PPP1R3G, PPP1R42, PPP1R7, PPP1R8, PPP1R9A, PPP1R9B, PPP2CA,
PPP2CB, PPP2R1A, PPP2R1B, PPP2R2A, PPP2R2B, PPP2R2C, PPP2R2D, PPP2R3A, PPP2R3B, PPP2R3C, PPP2R5A, PPP2R5B, PPP2R5C, PPP2R5D, PPP2R5E, PPP3CA, PPP3CB, PPP3CC, PPP3R1, PPP4C, PPP4R1, PPP4R2, PPP4R3A, PPP4R3B, PPP4R3C,
PPP4R4, PPP5C, PPP5D1P, PPP6C, PPP6R1, PPP6R2, PPP6R3, PPRC1, PPT1, PPT2, PPTC7, PPWD1, PQBP1, PRAC2, PRADC1, PRAF2, PRAG1, PRAM1, PRAME, PRC1, PRCC, PRCD, PRCP, PRDM1, PRDM10,
PRDM11, PRDM14, PRDM15, PRDM16, PRDM2, PRDM4, PRDM5, PRDM6, PRDM7, PRDM8, PRDM9, PRDX1, PRDX2, PRDX3, PRDX4, PRDX5, PRDX6, PREB, PRELID1, PRELID2, PRELID3A, PRELID3B, PREP, PREPL, PREX1,
PREX2, PRG4, PRH1, PRICKLE1, PRICKLE2, PRICKLE3, PRICKLE4, PRIM1, PRIM2, PRIMA1, PRIMPOL, PRKAA1, PRKAA2, PRKAB1, PRKAB2, PRKACA, PRKACB, PRKAG1, PRKAG2, PRKAG3, PRKAR1A, PRKAR1B, PRKAR2A, PRKAR2B, PRKCA,
PRKCB, PRKCD, PRKCE, PRKCG, PRKCH, PRKCI, PRKCQ, PRKCSH, PRKCZ, PRKD1, PRKD2, PRKD3, PRKDC, PRKG1, PRKG2, PRKN, PRKRA, PRKRIP1, PRKX, PRLHR, PRLR, PRM3, PRMT1, PRMT2, PRMT2IP,
PRMT3, PRMT5, PRMT6, PRMT7, PRMT9, PRNP, PRNT, PROB1, PROC, PROCA1, PROCR, PROK1, PROK2, PROKR1, PROKR2, PROM1, PROM2, PROP1, PRORP, PROS1, PROSER1, PROSER2, PROSER3, PROX1, PRP4K,
PRPF18, PRPF19, PRPF3, PRPF31, PRPF38A, PRPF38B, PRPF39, PRPF4, PRPF40A, PRPF40B, PRPF6, PRPF8, PRPH, PRPS1, PRPS2, PRPSAP1, PRPSAP2, PRR11, PRR12, PRR13, PRR14, PRR14L, PRR15, PRR15L, PRR16,
PRR18, PRR19, PRR23A, PRR23C, PRR27, PRR29, PRR3, PRR34, PRR35, PRR36, PRR4, PRR5, PRR5-ARHGAP8, PRR5L, PRR7, PRR9, PRRC1, PRRC2A, PRRC2B, PRRC2C, PRRG1, PRRG2, PRRG4, PRRT1, PRRT1B,
PRRT2, PRRT3, PRRT4, PRRX1, PRSS12, PRSS16, PRSS2, PRSS21, PRSS22, PRSS23, PRSS27, PRSS3, PRSS33, PRSS35, PRSS36, PRSS41, PRSS42P, PRSS45P, PRSS48, PRSS50, PRSS51, PRSS56, PRSS57, PRSS58, PRTFDC1,
PRTG, PRUNE1, PRUNE2, PRX, PRXL2A, PRXL2B, PRXL2C, PSAP, PSAPL1, PSAT1, PSCA, PSD, PSD3, PSD4, PSEN1, PSEN2, PSENEN, PSG11, PSG2, PSG4, PSG6, PSG7, PSG8, PSIP1, PSKH1,
PSKH2, PSMA1, PSMA2, PSMA3, PSMA4, PSMA5, PSMA6, PSMA7, PSMA8, PSMB1, PSMB10, PSMB11, PSMB2, PSMB3, PSMB4, PSMB5, PSMB6, PSMB7, PSMB8, PSMB9, PSMC1, PSMC2, PSMC3, PSMC3IP, PSMC4,
PSMC5, PSMC6, PSMD1, PSMD10, PSMD11, PSMD12, PSMD13, PSMD14, PSMD2, PSMD3, PSMD4, PSMD5, PSMD6, PSMD7, PSMD8, PSMD9, PSME1, PSME2, PSME3, PSME3IP1, PSME4, PSMF1, PSMG1, PSMG2, PSMG3,
PSMG4, PSORS1C1, PSORS1C2, PSPC1, PSPH, PSPN, PSRC1, PSTK, PSTPIP1, PSTPIP2, PTAFR, PTAR1, PTBP1, PTBP2, PTBP3, PTCD1, PTCD2, PTCD3, PTCH1, PTCH2, PTCHD1, PTCHD4, PTDSS1, PTDSS2, PTEN,
PTER, PTF1A, PTGDR, PTGDR2, PTGDS, PTGER1, PTGER2, PTGER3, PTGER4, PTGES, PTGES2, PTGES3, PTGES3L, PTGFR, PTGFRN, PTGIR, PTGR1, PTGR2, PTGR3, PTGS1, PTGS2, PTH, PTH1R, PTH2R, PTHLH,
PTK2, PTK2B, PTK6, PTK7, PTMA, PTMS, PTN, PTOV1, PTP4A1, PTP4A2, PTP4A3, PTPA, PTPDC1, PTPMT1, PTPN1, PTPN11, PTPN12, PTPN13, PTPN14, PTPN18, PTPN2, PTPN20, PTPN21, PTPN22, PTPN23,
PTPN3, PTPN4, PTPN5, PTPN6, PTPN7, PTPN9, PTPRA, PTPRB, PTPRC, PTPRCAP, PTPRD, PTPRE, PTPRF, PTPRG, PTPRH, PTPRJ, PTPRK, PTPRM, PTPRN, PTPRN2, PTPRO, PTPRQ, PTPRS, PTPRU, PTPRZ1,
PTRH1, PTRH2, PTRHD1, PTS, PTTG1, PTTG1IP, PTX3, PUDP, PUF60, PUM1, PUM2, PUM3, PURA, PURB, PURG, PUS1, PUS10, PUS3, PUS7, PUS7L, PUSL1, PVALB, PVALEF, PVR, PVRIG,
PWP1, PWP2, PWWP2A, PWWP2B, PWWP3A, PXDC1, PXDN, PXDNL, PXK, PXMP2, PXMP4, PXN, PXT1, PXYLP1, PYCARD, PYCR1, PYCR2, PYCR3, PYDC1, PYDC2, PYGB, PYGL, PYGM, PYGO1, PYGO2,
PYM1, PYROXD1, PYROXD2, PYURF, PYY, PZP, QARS1, QDPR, QKI, QNG1, QPCT, QPCTL, QRFP, QRFPR, QRICH1, QRICH2, QRSL1, QSER1, QSOX1, QSOX2, QTGAL, QTMAN, QTRT1, QTRT2, R3HCC1,
R3HCC1L, R3HDM1, R3HDM2, R3HDM4, RAB10, RAB11A, RAB11B, RAB11FIP1, RAB11FIP2, RAB11FIP3, RAB11FIP4, RAB11FIP5, RAB12, RAB13, RAB14, RAB17, RAB18, RAB19, RAB1A, RAB1B, RAB20, RAB21, RAB22A, RAB23, RAB24,
RAB25, RAB26, RAB27A, RAB27B, RAB28, RAB29, RAB2A, RAB2B, RAB30, RAB31, RAB32, RAB33A, RAB33B, RAB34, RAB35, RAB36, RAB37, RAB38, RAB39A, RAB39B, RAB3A, RAB3B, RAB3C, RAB3D, RAB3GAP1,
RAB3GAP2, RAB3IL1, RAB3IP, RAB40A, RAB40B, RAB40C, RAB42, RAB43, RAB44, RAB4A, RAB4B, RAB5A, RAB5B, RAB5C, RAB5IF, RAB6A, RAB6B, RAB7A, RAB7B, RAB8A, RAB8B, RAB9A, RAB9B, RABAC1, RABEP1,
RABEP2, RABEPK, RABGAP1, RABGAP1L, RABGEF1, RABGGTA, RABGGTB, RABIF, RABL2A, RABL2B, RABL3, RABL6, RAC1, RAC2, RAC3, RACGAP1, RACK1, RAD1, RAD17, RAD18, RAD21, RAD21L1, RAD23A, RAD23B, RAD50,
RAD51, RAD51AP1, RAD51AP2, RAD51B, RAD51C, RAD51D, RAD52, RAD54B, RAD54L, RAD54L2, RAD9A, RAD9B, RADIL, RADX, RAE1, RAET1E, RAET1G, RAET1L, RAF1, RAG1, RAG2, RAI1, RAI14, RALA, RALB,
RALBP1, RALGAPA1, RALGAPA2, RALGAPB, RALGDS, RALGPS1, RALGPS2, RALY, RALYL, RAMAC, RAMP1, RAMP2, RAN, RANBP1, RANBP10, RANBP17, RANBP2, RANBP3, RANBP3L, RANBP6, RANBP9, RANGAP1, RANGRF, RAP1A, RAP1B,
RAP1GAP, RAP1GAP2, RAP1GDS1, RAP2A, RAP2B, RAP2C, RAPGEF1, RAPGEF2, RAPGEF3, RAPGEF4, RAPGEF5, RAPGEF6, RAPGEFL1, RAPH1, RARA, RARB, RARG, RARRES1, RARS1, RARS2, RASA1, RASA2, RASA3, RASA4, RASAL2,
RASAL3, RASD1, RASD2, RASEF, RASGEF1A, RASGEF1B, RASGEF1C, RASGRF1, RASGRF2, RASGRP1, RASGRP2, RASGRP3, RASGRP4, RASIP1, RASL10A, RASL10B, RASL11A, RASL11B, RASSF1, RASSF10, RASSF2, RASSF3, RASSF4, RASSF5, RASSF6,
RASSF7, RASSF8, RASSF9, RAVER1, RAVER2, RB1, RB1CC1, RBAK, RBAK-RBAKDN, RBBP4, RBBP5, RBBP6, RBBP7, RBBP8, RBBP8NL, RBBP9, RBCK1, RBFA, RBFOX2, RBFOX3, RBIS, RBKS, RBL1, RBL2, RBM10,
RBM11, RBM12, RBM12B, RBM14, RBM15, RBM15B, RBM17, RBM18, RBM19, RBM20, RBM22, RBM23, RBM24, RBM25, RBM26, RBM27, RBM28, RBM3, RBM33, RBM34, RBM38, RBM39, RBM4, RBM41, RBM42,
RBM43, RBM45, RBM47, RBM48, RBM4B, RBM5, RBM6, RBM7, RBM8A, RBMS1, RBMS2, RBMS3, RBMX, RBMX2, RBMXL1, RBMXL3, RBP1, RBP4, RBP5, RBP7, RBPJ, RBPJL, RBPMS, RBPMS2, RBSN,
RBX1, RC3H1, RC3H2, RCAN1, RCAN2, RCAN3, RCBTB1, RCBTB2, RCC1, RCC1L, RCC2, RCCD1, RCE1, RCHY1, RCL1, RCN1, RCN2, RCN3, RCOR1, RCOR2, RCOR3, RCSD1, RCVRN, RD3L, RDH10,
RDH11, RDH12, RDH13, RDH14, RDH5, RDM1, RDX, REC8, RECK, RECQL, RECQL4, RECQL5, REDIC1, REELD1, REEP1, REEP2, REEP3, REEP4, REEP5, REEP6, REG4, REL, RELA, RELB, RELCH,
RELL1, RELL2, RELN, RELT, REM2, REN, RENBP, REP15, REPIN1, REPS1, REPS2, RER1, RERE, RERG, RERGL, RESF1, RESP18, REST, RET, RETN, RETREG1, RETREG2, RETREG3, RETSAT, REV1,
REV3L, REX1BD, REXO1, REXO2, REXO4, REXO5, RFC1, RFC2, RFC3, RFC4, RFC5, RFESD, RFFL, RFK, RFLNA, RFNG, RFPL2, RFT1, RFTN1, RFWD3, RFX1, RFX2, RFX3, RFX4, RFX5,
RFX7, RFX8, RFXANK, RFXAP, RGCC, RGL1, RGL2, RGL3, RGL4, RGMA, RGMB, RGP1, RGPD4, RGPD8, RGR, RGS10, RGS11, RGS12, RGS13, RGS14, RGS16, RGS17, RGS18, RGS19, RGS2,
RGS20, RGS22, RGS3, RGS4, RGS5, RGS6, RGS7, RGS7BP, RGS8, RGS9, RGS9BP, RGSL1, RHAG, RHBDD1, RHBDD2, RHBDD3, RHBDF1, RHBDF2, RHBDL1, RHBDL2, RHBDL3, RHCE, RHCG, RHEB, RHEBL1,
RHEX, RHNO1, RHOA, RHOB, RHOBTB1, RHOBTB2, RHOBTB3, RHOC, RHOD, RHOF, RHOG, RHOH, RHOJ, RHOQ, RHOT1, RHOT2, RHOU, RHOV, RHPN1, RHPN2, RIBC1, RIBC2, RIC1, RIC3, RIC8A,
RIC8B, RICTOR, RIDA, RIF1, RIGI, RIIAD1, RILP, RILPL1, RILPL2, RIMKLA, RIMKLB, RIMOC1, RIMS1, RIMS2, RIMS3, RIMS4, RIN1, RIN2, RIN3, RING1, RINL, RINT1, RIOK1, RIOK2, RIOK3,
RIOX1, RIOX2, RIPK1, RIPK2, RIPK3, RIPK4, RIPOR1, RIPOR2, RIPOR3, RIPPLY2, RIPPLY3, RIT1, RITA1, RLF, RLIG1, RLIM, RLN3, RMC1, RMDN1, RMDN2, RMDN3, RMI1, RMI2, RMND1, RMND5A,
RMND5B, RMP64, RNASE1, RNASE11, RNASE13, RNASE3, RNASE4, RNASE6, RNASE7, RNASEH1, RNASEH2A, RNASEH2B, RNASEH2C, RNASEK, RNASEK-C17orf49, RNASEL, RNASET2, RND1, RND2, RND3, RNF10, RNF103, RNF11, RNF111, RNF112,
RNF113A, RNF114, RNF115, RNF121, RNF122, RNF123, RNF125, RNF126, RNF128, RNF13, RNF130, RNF135, RNF138, RNF139, RNF14, RNF141, RNF144A, RNF144B, RNF145, RNF146, RNF149, RNF150, RNF151, RNF152, RNF157,
RNF166, RNF167, RNF168, RNF169, RNF17, RNF170, RNF175, RNF180, RNF181, RNF182, RNF183, RNF185, RNF187, RNF19A, RNF19B, RNF2, RNF20, RNF207, RNF208, RNF212, RNF212B, RNF213, RNF214, RNF215, RNF216,
RNF217, RNF220, RNF222, RNF223, RNF224, RNF225, RNF227, RNF24, RNF25, RNF26, RNF31, RNF32, RNF34, RNF38, RNF39, RNF4, RNF40, RNF41, RNF43, RNF44, RNF5, RNF6, RNF7, RNF8, RNFT1,
RNFT2, RNGTT, RNH1, RNLS, RNMT, RNPC3, RNPEP, RNPEPL1, RNPS1, RO60, ROBO1, ROBO2, ROBO3, ROBO4, ROCK1, ROCK2, ROGDI, ROM1, ROMO1, ROPN1L, ROR1, ROR2, RORA, RORB, RORC,
ROS1, RP1, RP1L1, RP2, RP9, RPA1, RPA2, RPA3, RPAIN, RPAP1, RPAP2, RPAP3, RPE, RPEL1, RPF1, RPF2, RPGR, RPGRIP1, RPGRIP1L, RPH3A, RPH3AL, RPIA, RPL10, RPL10A, RPL11,
RPL12, RPL13, RPL13A, RPL14, RPL15, RPL17, RPL17-C18orf32, RPL18, RPL18A, RPL19, RPL21, RPL22, RPL22L1, RPL23, RPL23A, RPL24, RPL26, RPL26L1, RPL27, RPL27A, RPL28, RPL29, RPL3, RPL30, RPL31,
RPL32, RPL34, RPL35, RPL35A, RPL36, RPL36A, RPL36A-HNRNPH2, RPL36AL, RPL37, RPL37A, RPL38, RPL39, RPL39L, RPL3L, RPL4, RPL41, RPL5, RPL6, RPL7, RPL7A, RPL7L1, RPL8, RPL9, RPLP0, RPLP1,
RPLP2, RPN1, RPN2, RPP14, RPP21, RPP25, RPP25L, RPP30, RPP38, RPP40, RPRD1A, RPRD1B, RPRD2, RPRM, RPRML, RPS10, RPS10-NUDT3, RPS11, RPS12, RPS13, RPS14, RPS15, RPS15A, RPS16, RPS17,
RPS18, RPS19, RPS19BP1, RPS2, RPS20, RPS21, RPS23, RPS24, RPS25, RPS26, RPS27, RPS27A, RPS27AP5, RPS27L, RPS28, RPS29, RPS3, RPS3A, RPS4X, RPS4Y1, RPS5, RPS6, RPS6KA1, RPS6KA2, RPS6KA3,
RPS6KA4, RPS6KA5, RPS6KA6, RPS6KB1, RPS6KB2, RPS6KC1, RPS6KL1, RPS7, RPS8, RPS9, RPSA, RPTOR, RPUSD1, RPUSD2, RPUSD3, RPUSD4, RRAD, RRAGA, RRAGB, RRAGC, RRAGD, RRAS, RRAS2, RRBP1, RREB1,
RRM1, RRM2, RRM2B, RRN3, RRP1, RRP12, RRP15, RRP1B, RRP36, RRP7A, RRP8, RRP9, RRS1, RSAD1, RSAD2, RSBN1, RSBN1L, RSF1, RSKR, RSL1D1, RSL24D1, RSPH1, RSPH10B2, RSPH14, RSPH3,
RSPH4A, RSPH6A, RSPO2, RSPO3, RSPRY1, RSRC1, RSRC2, RSRP1, RSU1, RTBDN, RTCA, RTCB, RTEL1, RTEL1-TNFRSF6B, RTF1, RTF2, RTKN, RTKN2, RTL1, RTL10, RTL3, RTL5, RTL6, RTL8A, RTL8B,
RTL8C, RTL9, RTN1, RTN2, RTN3, RTN4, RTN4IP1, RTN4R, RTN4RL1, RTN4RL2, RTP1, RTP3, RTP4, RTRAF, RTTN, RUBCN, RUBCNL, RUFY1, RUFY2, RUFY3, RUFY4, RUMY1, RUMY2, RUNDC1, RUNDC3A,
RUNDC3B, RUNX1, RUNX1T1, RUNX2, RUNX3, RUSC1, RUSC2, RUSF1, RUVBL1, RUVBL2, RWDD1, RWDD2A, RWDD2B, RWDD3, RWDD4, RXFP1, RXFP3, RXFP4, RXRA, RXRB, RXRG, RXYLT1, RYBP, RYK, RYR1,
RYR2, RYR3, S100A1, S100A10, S100A11, S100A12, S100A13, S100A14, S100A16, S100A2, S100A3, S100A4, S100A5, S100A6, S100A8, S100A9, S100B, S100P, S100PBP, S100Z, S1PR1, S1PR2, S1PR3, S1PR4, S1PR5,
SAA1, SAA2, SAA2-SAA4, SAA4, SAAL1, SAC3D1, SACK1A, SACK1B, SACK1C, SACK1D, SACK1E, SACK1F, SACK1G, SACK1H, SACM1L, SACS, SAE1, SAFB, SAFB2, SAG, SAGE1, SALL1, SALL2, SALL3, SALL4,
SAMD10, SAMD11, SAMD12, SAMD13, SAMD14, SAMD15, SAMD3, SAMD4A, SAMD4B, SAMD5, SAMD7, SAMD8, SAMD9, SAMD9L, SAMHD1, SAMM50, SAMSN1, SAMTOR, SANBR, SAP130, SAP18, SAP25, SAP30, SAP30BP, SAP30L,
SAPCD1, SAPCD2, SAR1A, SAR1B, SARAF, SARDH, SARM1, SARNP, SARS1, SARS2, SART1, SART3, SASH1, SASS6, SAT1, SAT2, SATB1, SATB2, SATL1, SAV1, SAXO1, SAXO2, SAXO4, SAXO5, SAXO6,
SAYSD1, SBDS, SBF1, SBF2, SBK1, SBK2, SBK3, SBNO1, SBNO2, SBSN, SBSPON, SC5D, SCAF1, SCAF11, SCAF4, SCAF8, SCAI, SCAMP1, SCAMP2, SCAMP3, SCAMP4, SCAMP5, SCAND1, SCAND3, SCAP,
SCAPER, SCARA3, SCARA5, SCARB1, SCARB2, SCARF1, SCARF2, SCCPDH, SCD, SCD5, SCEL, SCFD1, SCFD2, SCG2, SCG3, SCG5, SCGB1A1, SCGB1C1, SCGB1C2, SCGB1D1, SCGB1D2, SCGB1D4, SCGB2A2, SCGB2B2, SCGB3A2,
SCHIP1, SCIN, SCLT1, SCLY, SCMH1, SCML1, SCML2, SCN10A, SCN1A, SCN1B, SCN2A, SCN3A, SCN3B, SCN4A, SCN4B, SCN5A, SCN7A, SCN8A, SCN9A, SCNM1, SCNN1A, SCNN1B, SCNN1D, SCNN1G, SCO1,
SCO2, SCOC, SCP2, SCPEP1, SCRIB, SCRN1, SCRN2, SCRN3, SCRT1, SCRT2, SCUBE1, SCUBE2, SCUBE3, SCX, SCYGR1, SCYGR2, SCYL1, SCYL2, SCYL3, SDAD1, SDC1, SDC2, SDC3, SDC4, SDCBP,
SDCBP2, SDCCAG8, SDE2, SDF2, SDF2L1, SDF4, SDHA, SDHAF1, SDHAF2, SDHAF3, SDHAF4, SDHB, SDHC, SDHD, SDK1, SDK2, SDR16C5, SDR39U1, SDR42E1, SDR9C7, SDS, SDSL, SEC11A, SEC11C, SEC13,
SEC14L1, SEC14L2, SEC14L4, SEC14L5, SEC16A, SEC16B, SEC22A, SEC22B, SEC22C, SEC23A, SEC23B, SEC23IP, SEC24A, SEC24B, SEC24C, SEC24D, SEC31A, SEC31B, SEC61A1, SEC61A2, SEC61B, SEC61G, SEC62, SEC63, SECISBP2,
SECISBP2L, SECTM1, SEH1L, SEL1L, SEL1L2, SEL1L3, SELE, SELENBP1, SELENOF, SELENOH, SELENOI, SELENOK, SELENOM, SELENON, SELENOO, SELENOP, SELENOS, SELENOT, SELENOV, SELENOW, SELL, SELP, SELPLG, SEM1, SEMA3A,
SEMA3B, SEMA3C, SEMA3D, SEMA3E, SEMA3F, SEMA3G, SEMA4A, SEMA4B, SEMA4C, SEMA4D, SEMA4F, SEMA4G, SEMA5A, SEMA5B, SEMA6A, SEMA6B, SEMA6C, SEMA6D, SEMA7A, SEMG1, SENP1, SENP2, SENP3, SENP3-EIF4A1, SENP5,
SENP6, SENP7, SENP8, SEPHS1, SEPHS2, SEPSECS, SEPTIN1, SEPTIN10, SEPTIN11, SEPTIN2, SEPTIN3, SEPTIN4, SEPTIN5, SEPTIN6, SEPTIN7, SEPTIN8, SEPTIN9, SERAC1, SERBP1, SERF2, SERGEF, SERHL2, SERINC1, SERINC2, SERINC3,
SERINC4, SERINC5, SERP1, SERP2, SERPINA1, SERPINA3, SERPINA5, SERPINB1, SERPINB11, SERPINB13, SERPINB2, SERPINB3, SERPINB5, SERPINB6, SERPINB7, SERPINB8, SERPINB9, SERPINC1, SERPIND1, SERPINE1, SERPINE2, SERPINE3, SERPINF1, SERPING1, SERPINH1,
SERPINI1, SERTAD1, SERTAD2, SERTAD3, SERTAD4, SERTM1, SESN1, SESN2, SESN3, SESTD1, SET, SETBP1, SETD1A, SETD1B, SETD2, SETD3, SETD4, SETD5, SETD6, SETD7, SETD9, SETDB1, SETDB2, SETMAR, SETX,
SEZ6, SEZ6L, SEZ6L2, SF1, SF3A1, SF3A2, SF3A3, SF3B1, SF3B2, SF3B3, SF3B4, SF3B5, SF3B6, SFI1, SFMBT1, SFMBT2, SFN, SFPQ, SFR1, SFRP1, SFRP4, SFSWAP, SFT2D1, SFT2D2, SFT2D3,
SFTA2, SFTA3, SFTPA1, SFTPA2, SFTPB, SFTPD, SFXN1, SFXN2, SFXN3, SFXN4, SFXN5, SGCA, SGCB, SGCD, SGCE, SGF29, SGIP1, SGK1, SGK2, SGK3, SGMS1, SGMS2, SGO1, SGO2, SGPL1,
SGPP1, SGPP2, SGSH, SGSM1, SGSM2, SGSM3, SGTA, SGTB, SH2B1, SH2B2, SH2B3, SH2D1B, SH2D2A, SH2D3A, SH2D3C, SH2D4A, SH2D4B, SH2D5, SH2D6, SH2D7, SH3BGR, SH3BGRL, SH3BGRL2, SH3BGRL3, SH3BP1,
SH3BP2, SH3BP4, SH3BP5, SH3BP5L, SH3D19, SH3GL1, SH3GL2, SH3GL3, SH3GLB1, SH3GLB2, SH3KBP1, SH3PXD2A, SH3PXD2B, SH3RF1, SH3RF2, SH3TC1, SH3TC2, SH3YL1, SHANK1, SHANK2, SHARPIN, SHB, SHBG, SHC1, SHC2,
SHC3, SHC4, SHCBP1, SHCBP1L, SHD, SHE, SHF, SHFL, SHH, SHISA2, SHISA3, SHISA4, SHISA5, SHISA8, SHISA9, SHISAL1, SHISAL2B, SHKBP1, SHLD1, SHLD2, SHLD3, SHMT1, SHMT2, SHOC1, SHOC2,
SHOX, SHOX2, SHPK, SHPRH, SHQ1, SHROOM1, SHROOM2, SHROOM3, SHROOM4, SHTN1, SIAE, SIAH1, SIAH2, SIDT1, SIDT2, SIGIRR, SIGLEC10, SIGLEC12, SIGLEC15, SIGLEC6, SIGLEC7, SIGLECL1, SIGMAR1, SIK2, SIK3,
SIKE1, SIL1, SIM1, SIM2, SIMC1, SIN3A, SIN3B, SINHCAF, SIPA1, SIPA1L1, SIPA1L2, SIPA1L3, SIRAL1, SIRAL2, SIRPA, SIRPB2, SIRPD, SIRPG, SIRT1, SIRT2, SIRT3, SIRT4, SIRT5, SIRT6, SIRT7,
SIT1, SIVA1, SIX1, SIX2, SIX3, SIX4, SIX5, SKA1, SKA2, SKA3, SKAP2, SKI, SKIC2, SKIC3, SKIC8, SKIDA1, SKIL, SKOR1, SKOR2, SKP1, SKP2, SLA, SLA2, SLAIN1, SLAIN2,
SLAMF6, SLAMF7, SLAMF8, SLAMF9, SLBP, SLC10A3, SLC10A4, SLC10A5, SLC10A6, SLC10A7, SLC11A1, SLC11A2, SLC12A1, SLC12A2, SLC12A3, SLC12A4, SLC12A5, SLC12A6, SLC12A7, SLC12A8, SLC12A9, SLC13A3, SLC13A4, SLC13A5, SLC14A1,
SLC14A2, SLC15A2, SLC15A3, SLC15A4, SLC16A1, SLC16A10, SLC16A11, SLC16A12, SLC16A13, SLC16A14, SLC16A2, SLC16A3, SLC16A4, SLC16A5, SLC16A6, SLC16A7, SLC16A8, SLC16A9, SLC17A1, SLC17A3, SLC17A4, SLC17A5, SLC17A7, SLC17A8, SLC17A9,
SLC18B1, SLC19A1, SLC19A2, SLC19A3, SLC1A1, SLC1A2, SLC1A3, SLC1A4, SLC1A5, SLC1A6, SLC1A7, SLC20A1, SLC20A2, SLC22A1, SLC22A10, SLC22A11, SLC22A14, SLC22A15, SLC22A16, SLC22A17, SLC22A2, SLC22A23, SLC22A24, SLC22A3, SLC22A31,
SLC22A4, SLC22A5, SLC22A7, SLC22A8, SLC23A1, SLC23A2, SLC23A3, SLC24A1, SLC24A2, SLC24A3, SLC24A4, SLC24A5, SLC25A1, SLC25A10, SLC25A11, SLC25A12, SLC25A13, SLC25A14, SLC25A15, SLC25A16, SLC25A17, SLC25A18, SLC25A19, SLC25A20, SLC25A21,
SLC25A22, SLC25A23, SLC25A24, SLC25A25, SLC25A26, SLC25A27, SLC25A28, SLC25A29, SLC25A3, SLC25A30, SLC25A32, SLC25A33, SLC25A34, SLC25A35, SLC25A36, SLC25A37, SLC25A38, SLC25A39, SLC25A4, SLC25A40, SLC25A41, SLC25A42, SLC25A43, SLC25A44, SLC25A45,
SLC25A46, SLC25A47, SLC25A48, SLC25A5, SLC25A51, SLC25A53, SLC25A6, SLC26A1, SLC26A10P, SLC26A11, SLC26A2, SLC26A4, SLC26A5, SLC26A6, SLC26A7, SLC26A8, SLC26A9, SLC27A1, SLC27A2, SLC27A3, SLC27A4, SLC27A5, SLC27A6, SLC28A1, SLC28A3,
SLC29A1, SLC29A2, SLC29A3, SLC29A4, SLC2A1, SLC2A10, SLC2A11, SLC2A12, SLC2A13, SLC2A14, SLC2A2, SLC2A3, SLC2A4, SLC2A4RG, SLC2A6, SLC2A7, SLC2A8, SLC2A9, SLC30A1, SLC30A10, SLC30A3, SLC30A4, SLC30A5, SLC30A6, SLC30A7,
SLC30A9, SLC31A1, SLC31A2, SLC33A1, SLC33A2, SLC34A1, SLC34A2, SLC35A1, SLC35A2, SLC35A3, SLC35A4, SLC35A5, SLC35B1, SLC35B2, SLC35B3, SLC35B4, SLC35C1, SLC35D1, SLC35D2, SLC35D3, SLC35D4, SLC35E1, SLC35E2A, SLC35E2B, SLC35E3,
SLC35E4, SLC35F2, SLC35F3, SLC35F4, SLC35F5, SLC35F6, SLC35G1, SLC35G2, SLC35G6, SLC35H1, SLC36A1, SLC36A3, SLC36A4, SLC37A1, SLC37A2, SLC37A3, SLC38A1, SLC38A10, SLC38A11, SLC38A12, SLC38A2, SLC38A4, SLC38A5, SLC38A6, SLC38A7,
SLC38A8, SLC38A9, SLC39A1, SLC39A10, SLC39A11, SLC39A13, SLC39A14, SLC39A2, SLC39A3, SLC39A4, SLC39A5, SLC39A6, SLC39A7, SLC39A8, SLC39A9, SLC3A2, SLC40A1, SLC41A1, SLC41A2, SLC41A3, SLC43A1, SLC43A2, SLC43A3, SLC44A1, SLC44A2,
SLC44A3, SLC44A4, SLC44A5, SLC45A1, SLC45A2, SLC45A3, SLC45A4, SLC46A1, SLC46A3, SLC47A1, SLC47A2, SLC48A1, SLC49A3, SLC49A4, SLC4A1, SLC4A11, SLC4A1AP, SLC4A2, SLC4A3, SLC4A4, SLC4A5, SLC4A7, SLC4A8, SLC4A9, SLC50A1,
SLC51A, SLC51B, SLC52A1, SLC52A2, SLC52A3, SLC5A10, SLC5A11, SLC5A2, SLC5A3, SLC5A5, SLC5A6, SLC5A9, SLC60A1, SLC60A2, SLC61A1, SLC66A1, SLC66A1LP, SLC66A2, SLC66A3, SLC67A1, SLC67A2, SLC68A1, SLC6A11, SLC6A12, SLC6A13,
SLC6A14, SLC6A15, SLC6A17, SLC6A19, SLC6A2, SLC6A20, SLC6A3, SLC6A4, SLC6A6, SLC6A7, SLC6A8, SLC6A9, SLC71A1, SLC71A2, SLC71A3P, SLC75A1, SLC7A1, SLC7A10, SLC7A11, SLC7A2, SLC7A4, SLC7A5, SLC7A6, SLC7A6OS, SLC7A7,
SLC7A8, SLC8A2, SLC8A3, SLC8B1, SLC9A1, SLC9A2, SLC9A3, SLC9A4, SLC9A5, SLC9A6, SLC9A7, SLC9A8, SLC9A9, SLC9B1, SLC9B2, SLC9C2, SLC9D1, SLCO1A2, SLCO1B3, SLCO1B7, SLCO2A1, SLCO2B1, SLCO3A1, SLCO4A1, SLCO4C1,
SLCO5A1, SLF1, SLF2, SLFN11, SLFN12, SLFN12L, SLFN13, SLFN5, SLFNL1, SLIRP, SLIRP-OT1, SLIT1, SLIT2, SLIT3, SLITRK3, SLITRK4, SLITRK5, SLITRK6, SLK, SLMAP, SLN, SLPI, SLTM, SLU7, SLURP1,
SLURP2, SLX4, SLX4IP, SLX9, SMAD1, SMAD2, SMAD3, SMAD4, SMAD5, SMAD6, SMAD7, SMAD9, SMAGP, SMAP1, SMAP2, SMARCA1, SMARCA2, SMARCA4, SMARCA5, SMARCAD1, SMARCAL1, SMARCB1, SMARCC1, SMARCC2, SMARCD1,
SMARCD2, SMARCD3, SMARCE1, SMC1A, SMC1B, SMC2, SMC3, SMC4, SMC5, SMC6, SMCHD1, SMCO2, SMCO4, SMCR8, SMDT1, SMG1, SMG5, SMG6, SMG7, SMG8, SMG9, SMIM1, SMIM10, SMIM10L1, SMIM10L2A,
SMIM10L2B, SMIM12, SMIM13, SMIM14, SMIM15, SMIM19, SMIM20, SMIM23, SMIM24, SMIM26, SMIM29, SMIM3, SMIM30, SMIM31, SMIM32, SMIM35, SMIM36, SMIM38, SMIM43, SMIM5, SMIM7, SMIM8, SMKR1, SMN1, SMNDC1,
SMO, SMOC1, SMOX, SMPD1, SMPD2, SMPD3, SMPD4, SMPDL3A, SMPDL3B, SMS, SMTN, SMTNL2, SMU1, SMUG1, SMURF1, SMURF2, SMYD1, SMYD2, SMYD3, SMYD4, SMYD5, SNAI1, SNAI2, SNAI3, SNAP23,
SNAP25, SNAP29, SNAP47, SNAP91, SNAPC1, SNAPC2, SNAPC3, SNAPC4, SNAPC5, SNAPIN, SNCA, SNCAIP, SNCB, SNCG, SND1, SNED1, SNF8, SNIP1, SNN, SNORC, SNPH, SNRK, SNRNP200, SNRNP25, SNRNP27,
SNRNP35, SNRNP40, SNRNP48, SNRNP70, SNRPA, SNRPA1, SNRPB, SNRPB2, SNRPC, SNRPD1, SNRPD2, SNRPD3, SNRPE, SNRPF, SNRPG, SNRPN, SNTA1, SNTB1, SNTB2, SNTG1, SNTG2, SNTN, SNU13, SNUPN, SNURF,
SNW1, SNX1, SNX10, SNX11, SNX12, SNX13, SNX14, SNX15, SNX16, SNX17, SNX18, SNX19, SNX2, SNX21, SNX22, SNX24, SNX25, SNX27, SNX29, SNX3, SNX30, SNX31, SNX32, SNX33, SNX4,
SNX5, SNX6, SNX7, SNX8, SNX9, SOAT1, SOAT2, SOBP, SOCS1, SOCS2, SOCS3, SOCS4, SOCS5, SOCS6, SOCS7, SOD1, SOD2, SOD3, SOHLH2, SON, SORBS1, SORBS2, SORBS3, SORCS1, SORCS2,
SORD, SORL1, SORT1, SOS1, SOS2, SOST, SOWAHA, SOWAHB, SOWAHC, SOWAHD, SOX1, SOX10, SOX11, SOX12, SOX13, SOX14, SOX15, SOX17, SOX18, SOX2, SOX21, SOX5, SOX6, SOX7, SOX8,
SOX9, SP1, SP100, SP110, SP140, SP140L, SP2, SP3, SP4, SP5, SP6, SP7, SP8, SP9, SPA17, SPAAR, SPACA3, SPACA4, SPACA5, SPACA6, SPACA9, SPACDR, SPAG1, SPAG16, SPAG17,
SPAG4, SPAG5, SPAG6, SPAG7, SPAG8, SPAG9, SPAM1, SPANXB1, SPARC, SPARCL1, SPART, SPAST, SPATA1, SPATA12, SPATA13, SPATA17, SPATA18, SPATA2, SPATA20, SPATA21, SPATA24, SPATA25, SPATA2L, SPATA31G1, SPATA31H1,
SPATA31J1, SPATA32, SPATA33, SPATA4, SPATA6, SPATA6L, SPATA7, SPATC1, SPATC1L, SPATS1, SPATS2, SPATS2L, SPC24, SPC25, SPCS1, SPCS2, SPCS3, SPDEF, SPDL1, SPDYA, SPDYC, SPECC1, SPECC1L, SPEF1, SPEF2,
SPEG, SPEM1, SPEM2, SPEM3, SPEN, SPESP1, SPG11, SPG21, SPG7, SPHK1, SPHK2, SPI1, SPICE1, SPIDR, SPIN1, SPIN2B, SPIN3, SPIN4, SPINDOC, SPINK13, SPINK2, SPINK4, SPINK5, SPINK6, SPINK9
